Factor: KDM2B (lysine demethylase 2B)
Species: Homo sapiens
Database: ChIP-Atlas target genes
Method: ChIP-seq peaks within 1 kb of the transcription start site, averaged over public experiments; at most 1,000 genes are listed

Genes ranked by mean peak score (1000):
MPHOSPH6, NBPF1, KAT6B, WASHC1, ASNS, TARS3, GOLGA8A, NUDT4B, TNFSF9, SNX18, NUDT4, COL19A1, ZNF670, KBTBD8, ZFYVE9, APBB2, PRICKLE1, HABP4, LIN9, ERMP1, RGPD6, FAM171A2, PDXDC1, ZNF277, DOCK4,
POMZP3, ANKRD36C, PROS1, C1orf53, UBASH3B, SLC66A3, SDHD, NOTCH2NLA, EML5, PAM, DMTN, RIMBP3B, RIMBP3C, PAG1, DNM1, CIZ1, TBC1D9B, ELAPOR2, ERN1, FTCDNL1, KHDRBS2, PALLD, CDKL1, ARMH4, SLC7A5,
ENDOD1, NELFA, PLAG1, CHCHD7, HACE1, CHN1, HTR7, GNG7, SLC2A13, SIGMAR1, TLCD5, TMEM117, ANKRD36B, SLC25A24, AFG2A, NUDT6, DOCK8, ADAM22, E2F7, NOS1AP, EHD4, PKIA, CALHM6, SEMA3F, ACVR1C,
MYO5A, FAM47E, RRAS2, FAM227B, DTWD1, ARHGAP10, GLIPR2, RPL7, RDH10, OSBPL1A, TMEM229B, TTC23, LRRC28, SMAD5, DNPH1, SLC16A10, PLEKHH1, NPL, LRFN2, EPHX1, BFSP1, KANSL1, SFT2D3, RNPEP, JPT1,
RGL1, BAG2, LDLRAD3, UACA, GALNT1, FAM241A, SGK3, FZD4, ANO10, CCSER2, LRRC37A3, ACOT6, PERP, AMACR, SEMA7A, SLX9, IL1RAP, DNAJC25-GNG10, DNAJC25, CRTAP, SIMC1, VWA8, PNP, ANKRD36, FGFBP3,
B4GALNT1, LYSMD2, LOC100287896, LIPT2, C4orf36, SANBR, HES6, PLEKHF2, PIK3C2B, COTL1, RASL11A, TUBB2A, PPP2R5B, HLCS, RASSF5, ZFP64, FILIP1L, PELI1, MND1, ATP7B, ALG11, UBE2L3, FERMT2, ACAT1, SLC25A27,
CYP39A1, PDLIM5, DTNB, EPB41L5, MYO1B, RIMBP3, LRRK2, PHC2, ALDH5A1, ADARB1, PCYOX1, RTN1, HOMER2, NBPF15, ARHGAP26, FRMPD1, GLCE, PLCG2, DNAJC6, HERC5, DST, RCN2, KLHL23, GDPD5, SESN2,
IGSF11, ABHD17C, NKX3-1, IRAK2, PDE4DIP, GPR63, NAAA, SLC9B2, LMTK2, EIF4E3, DYNC2I2, USP13, CRACR2A, MAP3K6, FUCA1, EXT2, CLIP2, CDON, IL27RA, NFIB, LDLRAP1, CALM1, STX11, UBE2O, AANAT,
MESP1, CHRNA5, LINC02210-CRHR1, POMGNT2, KLF5, URGCP, SACS, PKIG, STEAP1, NLRC5, SLC46A3, RGPD8, RGPD5, SLC25A4, ACO1, PRPSAP1, ZNF318, NOTCH2NLC, YPEL1, UBE2D1, ITGAV, TACC1, SLC27A2, NOTCH2, ZNF804A,
TMEM260, HECW2, NEK9, LRP11, IL6ST, GXYLT2, GNB4, DPYSL3, DGCR6L, MAP3K14, CCNYL1, FXN, GKAP1, FAM217B, TTPA, MKNK2, ANXA5, EXT1, MYLIP, NT5DC1, TARBP1, MAP3K20, TSEN15, GCH1, UGDH,
RHOBTB2, DERA, SRD5A1, HBEGF, MPPE1, TAF4B, SNX25, THOC3, AMZ2, GRHL1, SPECC1, PDCD5, PPT1, AMPD3, MYO1D, ACTR5, FAM3C, SMAGP, MAEL, ILDR2, ACSL3, SELENOW, RSAD1, RASGRP1, TOMM20L,
MICAL3, PARD6B, DACT1, CASTOR2, GOLM1, SERPINE2, ARHGAP42, SRD5A3, PUS1, DNMT3B, GNB5, PAQR3, SLC25A37, RETREG1, ZSWIM5, SACK1D, EGLN1, GPD1L, JMJD1C, EML6, DYNC1LI1, MFAP3L, TRIM36, CLCC1, SLC35F2,
TSPAN12, STEAP3, DYNLL2, PRELID3A, HEXB, SRGAP1, FH, WASF3, ABHD5, SYTL2, MTMR12, PUS7, ERRFI1, UCK2, ELOVL7, GMDS, PCMTD2, SEMA4B, RIMKLA, DNAJC1, ENDOG, IL17D, ODC1, ABCA3, TPD52,
TIRAP, TMCC3, HHAT, PDGFD, STK38L, CNIH1, ZNF878, STOX1, CSRNP2, DSE, MREG, TESK2, SCARB2, LGR4, PAK1, PRDX1, IGFBP4, RHEB, USP31, TBC1D30, IKZF3, TSPAN5, TEC, PLPP1, GAN,
STRIP2, DOCK3, DLC1, PKIB, LRIG1, TGFBR3, PSMG2, OSBPL6, RAB23, GEM, SLC40A1, PDXP, ZNF783, TANC2, MACROD1, PPP1R2, CTSB, MAST4, ADAMTS17, PTPRD, MGAT5B, CDCA7, SCARB1, CRYBG3, TMEM41A,
H6PD, DEF8, CPOX, ANKRD6, SGPP1, RAB3IP, RDX, FAM86B2, SPDYE14, SPDYE10, CYB561D1, KIAA0319, MXD4, ADAM15, PGBD2, RPS20, POGLUT3, SAC3D1, CA2, PFN4, GYG1, FAM228B, PREP, CCN2, GXYLT1,
GRIK4, TRIM44, RHBDD2, RMDN2, ACAP2, SDHAF1, DCXR, RNF141, USP25, WDR91, H2BC18, FLT3, RELL1, FOCAD, ICMT, FZD3, LYPLA1, AKAP13, AK3, RHOV, PPIF, TSLIG3C, COQ10A, SLC8B1, AP5S1,
ADAMTSL4, CD274, PAQR8, NKIRAS1, ZC3H14, CMPK2, PSIP1, GPCPD1, C3orf80, NCOA7, CELF1, SNX30, PDE2A, CDR2L, TBC1D8, PLD2, EYA1, IDUA, KCNJ11, MTUS1, USP45, HNRNPD, ARSB, MYO10, TTLL7,
AHI1, IDH3A, RNF144A, PTPRE, CAPN2, FBRS, MAP9, PLEKHG1, ATP13A2, YBEY, MIXL1, MCM3AP, LYRM9, CORO2B, C5orf24, AFF1, TYMSOS, TYMS, RHBDF2, DTX2, CHAMP1, IRAK3, FMNL2, UAP1, CD302,
FAM171B, FKBP5, DTX4, BTG3, CFAP97, MACIR, ZNF32, AVEN, CHD7, TNIP2, NKD1, LSM6, NETO2, PCSK5, OTUD3, SHROOM1, PLAU, GATM, DDHD2, PDZD2, C17orf58, UTP18, MTHFD2, MBTD1, CSTB,
BCAP29, ASPHD2, EML4, H3C13, MLYCD, FOXN3, TIGD3, DCBLD2, SH3BGR, PM20D2, LCA5L, GAA, ECI1, CELF2, RPL15, PLSCR4, LRRC20, NME2, RAD51, TMEM160, SPATA9, RHOBTB3, CENPV, HERPUD1, AKAP7,
ZFAND4, RNF24, QSOX1, HDDC2, RIOX2, FAM120B, B3GLCT, UBE2D4, ADCK5, ZFP69B, CLTB, EPB41, NANOS1, ZNF843, HEMK2, DEGS1, PTPRJ, CNKSR3, P3H4, NMT2, GCLM, SMPDL3A, RASA2, HNRNPH1, SLC35A1,
NAE1, DENND6A, FAHD2B, PLGRKT, OAF, XYLB, RAB37, TFDP2, TRAF1, KIF23, MALT1, TIFA, POLR2J3, NOCT, CRYL1, PSEN2, PRDM2, TMEM154, SRSF7, CREM, HACD2, CFAP43, PFKFB3, ZNF862, TNFRSF11A,
SESN1, MOV10, RNASEH2C, PRRT4, PRKAR2A, RASSF8, PTK7, GPRIN3, SLC25A15, LRP2BP, ANKRD37, RELT, MTRES1, USP28, PRRG4, MYBL1, URGCP-MRPS24, TSHR, CDKN3, ST3GAL5, C21orf91, RABGEF1, PTPMT1, CCDC38, AMDHD1,
EPC2, POR, ADGRA2, PTPN18, MOB3B, XKR9, LACTB2, DPY19L4, PYGB, FAM86B1, IL15RA, BPHL, GPR160, SLC48A1, KLHL25, IGF2R, MAN2A2, SLC25A19, ADCK2, SYBU, SUCLG2, ATP6V0E2, PSD3, ARHGEF7, CHCT1,
PI4K2A, ANKRD46, CHAF1B, PRAG1, BRPF3, MEAF6, SH3BP5, COLGALT2, GPR150, DMRTA1, WDR17, RUVBL1, EEFSEC, FAM222A, SVIP, PANK1, CAMTA1, ANKRD54, TMX4, MATCAP2, RHOB, RCC1, RAPH1, OPN3, CHML,
ABCD3, STAMBPL1, HOMER3, DEPDC1B, TWSG1, ARSG, SPATA13, COQ2, ZNF443, KCNB2, TPMT, KDM1B, CLMN, ZNF517, NAV2, SMAP1, NQO2, HSPA1B, TPST1, GALC, SPTAN1, OTUD7A, GPHRA, ARHGEF11, GAREM1,
C12orf75, VSIR, TSPAN3, PIK3CD, TRPC1, SIRPA, RCAN1, GRIP1, HYLS1, UBE2L6, SPINK2, PIGZ, LSM11, CTNNAL1, RALGPS1, SURF4, HPSE, H2AX, ENPP1, FGD4, SH3PXD2A, AK5, NGFR, SLC49A4, ASAP2,
ACTR3B, MCUR1, PRDM1, GPR157, TNFRSF21, ADCY9, SLC27A3, PXN, PPM1H, CCDC69, NFATC2, MCM4, SYNE2, UNC5B, RPP21, DIS3L, CCNF, GNAL, BICC1, HGH1, FECH, AMIGO1, ZFHX3, KHDRBS3, ATL1,
CAPRIN2, RGS2, CERK, RNF2, KCTD3, AP1AR, ABHD3, FAM135A, MYO18A, C1orf216, SNTB2, PEX7, MARK1, GRK5, C1orf115, H4C12, ABLIM1, GLRX2, NBN, PRKAR2B, DHRS7, NDFIP1, GDF5, CEP250, ATXN7L1,
PITRM1, TEX15, INPP1, ZNF248, PIAS4, ACBD6, SERP1, HOMER1, EIF2A, NBPF12, FPGS, CGN, BCAS4, TMOD2, ZNF799, KLHL9, NXF1, SPPL2A, SESTD1, RBX1, CPNE2, CACHD1, HENMT1, ASAP1, STIMATE-MUSTN1,
STIMATE, DENND2C, SHB, EFR3B, B3GALT4, CCDC126, SEC61B, PREX2, NRBP1, DIXDC1, ALG2, TMEM268, DEPTOR, ROBO3, NUDT17, ZNF786, SLC19A2, WASHC4, TCF7, SFXN1, RMND1, POMT2, GSTZ1, GRAMD1C, DCPH1,
MISP3, NOTCH2NLB, PAQR7, PACC1, FAM53A, IL4R, DPY19L1, STEAP2, ETS1, PCBD2, CREG1, LANCL2, CYRIB, GRAMD2B, DSEL, TECPR2, CINP, PRKDC, SIDT1, JAK1, XPR1, CCSAP, RMND5A, H3-3B, BMP2K,
TMEM231, MTHFD1L, BORCS5, SPCS3, POLE4, NOMO3, IL18R1, SEPTIN8, LPAR1, ZNF704, XXYLT1, USP43, RABL2B, PFN2, BOLA3, CDPF1, MAP3K21, FOXP4, TMEM44, RBM20, P3H2, BCAR3, PAK2, PHYH, PGM1,
GARRE1, CARNMT1, NIPAL2, TRIM65, STK32C, RMDN1, ARPC1A, SOD1, NFKBIA, SMCO4, SLC16A1, MEGF9, PTPN13, C15orf61, TMEM220, RND1, TNFRSF10D, SKP1, PPP1R3D, LPGAT1, ITGA6, KATNBL1, WIPF1, OAT, MAGI3,
HSPA12A, CMTM4, OTULINL, CDC73, FDXR, PLK3, POFUT2, DUSP3, MTHFD2L, SETBP1, STAT1, FDX1, PRNP, H4C15, H4C14, CHPT1, SBK1, SLC43A3, ALDH18A1, SHISA2, BRD3OS, SAV1, RNF125, BIN1, ZNF485,
RCAN2, KANK1, HMCES, EFNB2, REX1BD, R3HCC1, CA13, ALG6, UNC13B, NPHP3, L2HGDH, DMAC2L, MTFMT, HEY1, TMEM181, B3GALNT2, ARMC9, SEMA6C, RCBTB1, NBPF11, GPHRB, SLC35B4, PKD1, STK17A, CEP78,
GALK1, SLC41A2, QDPR, PCGF5, MCC, ZNF326, RDH14, CYBC1, PTX3, RILP, NIBAN1, CLGN, IGSF3, THBS1, NPC1, ARSA, SLC25A10, PRXL2C, ENO2, WWOX, PON2, SNTA1, SLC45A3, NUDT18, LIMD1,
TPCN1, TLL2, SGCB, MOCS2, DRC10, UBXN2A, PRKAG2, UGCG, PLAGL1, ZNF658, CPSF1, LCMT2, DGKZ, CBX1, MAPDA, EPHB6, DOCK10, RNF19B, TLCD4-RWDD3, TLCD4, CD83, ATP8A1, SAMHD1, ASPH, CAMK2D,
MTAP, POPDC1, TRAM2, DOK4, APBA1, FGFR1, ITSN1, LRRC58, ALDH4A1, SEC24D, ITGA4, VGLL4, B3GALT1, YAP1, KDM7A, ATAD2, ADI1, TOR1B, GPBP1, SEMA4F, COX18, TJP2, CNNM3, ANK2, NOMO2
